Nfe2l1
Mus musculus, miEAA, NPInter mature

microRNAs (23):
mmu-miR-1967, mmu-miR-764-3p, mmu-miR-370-3p, mmu-miR-29b-1-5p, mmu-miR-188-3p, mmu-miR-484, mmu-miR-532-3p, mmu-miR-483-3p, mmu-miR-343, mmu-miR-1193-3p, mmu-miR-1224-5p, mmu-miR-381-3p, mmu-miR-297c-3p, mmu-miR-136-3p, mmu-miR-3475-3p, mmu-miR-297b-3p, mmu-miR-676-3p, mmu-miR-673-3p, mmu-miR-297a-5p, mmu-miR-423-3p, mmu-miR-742-3p, mmu-miR-340-3p, mmu-miR-7061-3p
